# histone methyltransferase activity (H3-K4 specific) (GO:0042800)

Organism: Caenorhabditis elegans
Source: WormEnrichr library Coexpression Predicted GO Molecular Function 2018
Set type: genes predicted for the term from their co-expression with genes already linked to it

Genes (72):
- epg-7 (Autophagy-related protein 11 C-terminal domain-containing protein)
- rsp-6 (putative splicing factor, arginine/serine-rich 6)
- fox-1 (Sex determination protein fox-1)
- alg-2 (Protein argonaute-1)
- let-418 (Protein let-418)
- let-19 (Mediator of RNA polymerase II transcription subunit 13)
- sor-1 (Sop-2-related protein 1)
- rbm-22 (Pre-mRNA-splicing factor RBM22)
- hrpa-1 (Heterogeneous nuclear ribonucleoprotein A1)
- gnrr-2 (G-protein coupled receptors family 1 profile domain-containing protein)
- inx-2 (Innexin-2)
- eya-1 (Protein phosphatase eya-1)
- rpb-6 (putative DNA-directed RNA polymerases I, II, and III subunit RPABC2)
- syd-2 (Liprin-alpha)
- elof-1 (Transcription elongation factor 1 homolog)
- his-72 (Histone H3.3 type 2)
- dpff-1 (Zinc finger protein dpff-1)
- rnp-3 (RRM domain-containing protein)
- dpy-27 (Chromosome condensation protein dpy-27)
- cdc-25.2 (M-phase inducer phosphatase;M-phase inducer phosphatase cdc-25.2)
- pbrm-1 (Bromo domain-containing protein;HMG box domain-containing protein)
- cdt-1 (CDT1 Geminin-binding domain-containing protein)
- mdt-18 (Mediator of RNA polymerase II transcription subunit 18)
- swan-1 (WD_REPEATS_REGION domain-containing protein)
- mig-2 (Ras-related C3 botulinum toxin substrate 1;Signal recognition particle protein)
- hlh-2 (Helix-loop-helix protein hlh-2)
- C56E6.2 (Ras-related protein Rab-21)
- rsp-4 (putative splicing factor, arginine/serine-rich 4)
- cdl-1 (Histone RNA hairpin-binding protein)
- snr-1 (Small nuclear ribonucleoprotein Sm D3)
- rsp-2 (putative splicing factor, arginine/serine-rich 2)
- tsr-1 (Xpo1 domain-containing protein)
- saps-1 (Serine/threonine-protein phosphatase 6 regulatory subunit)
- cst-1 (Serine/threonine-protein kinase cst-1 37kDa subunit)
- lsy-22 (STI1 domain-containing protein)
- jmjd-2 (Lysine-specific demethylase 4)
- orc-2 (Origin recognition complex subunit 2)
- ebax-1 (SWIM-type domain-containing protein)
- let-526 (ARID domain-containing protein)
- rpb-7 (DNA-directed RNA polymerase II subunit RPB7)
- dhhc-1 (Palmitoyltransferase)
- exc-4 (Chloride intracellular channel exc-4)
- sys-1 (Beta-catenin homolog sys-1)
- grdn-1 (Girdin homolog)
- lsm-3 (U6 snRNA-associated Sm-like protein LSm3)
- nfyb-1 (Nuclear transcription factor Y subunit nfyb-1)
- ham-3 (SWI/SNF chromatin-remodeling accessory subunit 1)
- F54E7.9 (N-terminal methionine N(alpha)-acetyltransferase NatE)
- gldi-4 (ZZ-type domain-containing protein)
- chd-3 (Chromodomain-helicase-DNA-binding protein 3 homolog)
- cic-1 (Cyclin-C)
- mec-8 (RRM domain-containing protein)
- ceh-20 (Homeobox protein ceh-20)
- snrp-3 (U1 small nuclear ribonucleoprotein C)
- ubc-3 (UBC core domain-containing protein;UBIQUITIN_CONJUGAT_2 domain-containing protein)
- sex-1 (Steroid hormone receptor family member cnr14)
- lsy-12 (Histone acetyltransferase lsy-12)
- rbr-2 (Lysine-specific demethylase rbr-2)
- cks-1 (Cyclin-dependent kinases regulatory subunit)
- inx-3 (Innexin-3)
- lsy-2 (Zinc finger protein lsy-2)
- cfz-2 (Frizzled-2)
- T07F10.3 (RRM domain-containing protein)
- htz-1 (Histone H2A.V)
- asd-1 (RRM domain-containing protein)
- gna-1 (Glucosamine 6-phosphate N-acetyltransferase)
- hmg-1.2 (High mobility group protein 1.2)
- epc-1 (Enhancer of polycomb-like protein)
- arf-1 (ADP-ribosylation factor 1-like 2)
- pap-1 (Poly(A) polymerase)
- pola-1 (DNA polymerase)
- pkn-1 (protein kinase C)
